Organism: Homo sapiens
Source: Rat Genome Database disease ontology annotations
Evidence codes: ISO sequence orthology

Genes annotated directly (1):
- PTGER2 (prostaglandin E receptor 2): treatment, ISO PMID:29982796

Disease: secondary hyperparathyroidism of renal origin
Identifier: DOID:12465
Synonyms: hyperparathyroidism due to renal insufficiency
Parent terms: is a secondary hyperparathyroidism; is a kidney disease
